# RO4498483-000

Organism: Homo sapiens
Source: Probes & Drugs

Targets (10):
- AAK1 (AP2 associated kinase 1): inhibitor; biochemical pActivity 6.02
- CLK1 (CDC like kinase 1): inhibitor; biochemical pActivity 6.46
- CLK4 (CDC like kinase 4): inhibitor; biochemical pActivity 6.17
- CSNK2A1 (casein kinase 2 alpha 1): inhibitor; biochemical pActivity 6.53
- CSNK2A2 (casein kinase 2 alpha 2): inhibitor; biochemical pActivity 6.51
- CSNK2A3 (casein kinase 2 alpha 3): inhibitor; biochemical pActivity 6.53
- DYRK1A (dual specificity tyrosine phosphorylation regulated kinase 1A): inhibitor; biochemical pActivity 6.05
- FLT3 (fms related receptor tyrosine kinase 3): inhibitor; biochemical pActivity 5.82
- PIK3CA (phosphatidylinositol-4,5-bisphosphate 3-kinase catalytic subunit alpha): inhibitor; biochemical pActivity 6.57
- RPS6KB1 (ribosomal protein S6 kinase B1): inhibitor; biochemical pActivity 5.77
